GO term: negative regulation of transcription from RNA polymerase II promoter by glucose
Species: Candida albicans SC5314
Database: Gene Ontology annotations
Description: Any process involving glucose that decreases the frequency, rate or extent or transcription from an RNA polymerase II promoter.
Identifier: GO:0061987
Parent terms: is a regulation of transcription from RNA polymerase II promoter by glucose; is a negative regulation of transcription by glucose
Aspect: biological process
Evidence codes: IGI genetic interaction

Genes annotated directly (2):
- MIG1 (transcription factor): acts upstream of or within, IGI with CGD:CAL0000190333 PMID:31961865
- MIG2: acts upstream of or within, IGI with CGD:CAL0000184758 PMID:31961865
